histone mRNA catabolic process (GO:0071044)
Mus musculus, miEAA, GO Annotations indirect mature

microRNAs (40):
- mmu-miR-10a-5p
- mmu-miR-10b-5p
- mmu-miR-1192
- mmu-miR-1195
- mmu-miR-129-1-3p
- mmu-miR-129-2-3p
- mmu-miR-139-5p
- mmu-miR-17-5p
- mmu-miR-290a-5p
- mmu-miR-292a-5p
- mmu-miR-298-5p
- mmu-miR-301b-3p
- mmu-miR-3064-5p
- mmu-miR-3082-5p
- mmu-miR-3085-3p
- mmu-miR-3087-3p
- mmu-miR-3089-5p
- mmu-miR-3100-3p
- mmu-miR-3108-5p
- mmu-miR-339-5p
- mmu-miR-342-3p
- mmu-miR-3470b
- mmu-miR-377-3p
- mmu-miR-380-3p
- mmu-miR-466f-3p
- mmu-miR-466f-5p
- mmu-miR-466q
- mmu-miR-467f
- mmu-miR-470-5p
- mmu-miR-495-3p
- mmu-miR-5135
- mmu-miR-542-3p
- mmu-miR-665-3p
- mmu-miR-669c-3p
- mmu-miR-672-3p
- mmu-miR-704
- mmu-miR-706
- mmu-miR-709
- mmu-miR-759
- mmu-miR-804
